Organism: Mus musculus
Source: Mouse Genome Informatics, Mammalian Phenotype annotations of single-gene genotypes

Genes whose perturbation gives this phenotype (16):
- Acacb (acetyl-Coenzyme A carboxylase beta): Acacb<tm1Sjw>/Acacb<tm1Sjw> PMID:11283375; Acacb<tm1.1Dejs>/Acacb<tm1.1Dejs> PMID:20074529
- Acot11 (acyl-CoA thioesterase 11): Acot11<tm1Deco>/Acot11<tm1Deco> PMID:22427358
- Akt1 (Akt serine/threonine kinase 1): Akt1<tm2.1Mbb>/Akt1<tm2.1Mbb> PMID:22037765
- Arv1: Arv1<tm1.2Radr>/Arv1<tm1.2Radr> PMID:26479315
- C5ar2 (complement component 5a receptor 2): C5ar2<tm1Gdy>/C5ar2<tm1Gdy> PMID:17641279
- Cers6 (ceramide synthase 6): Cers6<tm1.1Arte>/Cers6<tm1.1Arte> PMID:25295788
- Fmo5 (flavin containing monooxygenase 5): Fmo5<tm1Eshe>/Fmo5<tm1Eshe> PMID:26049045
- Lclat1 (lysocardiolipin acyltransferase 1): Lclat1<tm1Yugs>/Lclat1<tm1Yugs> PMID:20674860
- Mfsd2a (MFSD2 lysolipid transporter A, lysophospholipid): Mfsd2a<tm1Dls>/Mfsd2a<tm1Dls> PMID:23209793
- Mir22 (microRNA 22): Mir22<tm1Boet>/Mir22<tm1Boet> PMID:28314781
- Mlxip (MLX interacting protein): Mlxip<tm1.2Lchan>/Mlxip<tm1.2Lchan> PMID:25145386
- Plaat3 (phospholipase A and acyltransferase 3): Plaat3<tm1.1Hsul>/Plaat3<tm1.1Hsul> PMID:19136964
- Plin3 (perilipin 3): Plin3<tm1.1Jbki>/Plin3<tm1.1Jbki> PMID:29440067
- Plin5 (perilipin 5): Plin5<tm1Tosu>/Plin5<tm1Tosu> PMID:22532565; Plin5<tm1e(KOMP)Wtsi>/Plin5<tm1e(KOMP)Wtsi> PMID:25161888
- Rgs16 (regulator of G-protein signaling 16): Rgs16<tm1Tmw>/Rgs16<tm1Tmw> PMID:21357625
- Tbc1d1 (TBC1 domain family, member 1): Tbc1d1<Gt(E140H06)Wrst>/Tbc1d1<Gt(E140H06)Wrst> PMID:23892475

Phenotype: increased fatty acid oxidation
increased rate or incidence of the process of removal of one or more electrons from a fatty acid, with or without the concomitant removal of a proton or protons, by reaction with an electron-accepting substance, by addition of oxygen or by removal of hydrogen
Identifier: MP:0014171
Parent terms: is a abnormal fatty acid oxidation
